Compound: METHIXENE HYDROCHLORIDE
Species: Homo sapiens
Database: DGIdb

Targets (4):
- ATXN2 (ataxin 2): DTC
- CHRM1 (cholinergic receptor muscarinic 1): inhibitor; ChEMBL
- HTR2C (5-hydroxytryptamine receptor 2C): inhibitor; ChEMBL
- IDH1 (isocitrate dehydrogenase (NADP(+)) 1): DTC
